nuclear matrix
Rattus norvegicus, Gene Ontology annotations

A dynamic, proteinaceous framework within the nucleus of eukaryotic cells, composed of proteins and RNA, that provides structural support for chromatin organization, gene regulation, and nuclear processes.

Identifier: GO:0016363
Synonyms: nucleoskeleton
Parent terms: is a cellular anatomical structure; part of nuclear lumen
Aspect: cellular component
Evidence codes: EXP inferred from experiment; IBA biological aspect of ancestor; IDA direct assay; IEA electronic annotation; IMP mutant phenotype; ISO sequence orthology; ISS sequence or structural similarity; TAS traceable author statement

Genes annotated directly (29):
- Csnk2b (casein kinase 2 beta): located in, IDA PMID:9548568
- Numa1 (nuclear mitotic apparatus protein 1): located in, IDA PMID:12243746; IEA; ISO
- Scaf8 (SR-related CTD-associated factor 8): located in, IDA PMID:9528809; IEA; ISO
- Sptbn2 (spectrin, beta, non-erythrocytic 2): located in, TAS PMID:9704016
- Akap8 (A-kinase anchoring protein 8): is active in, IBA | located in, EXP PMID:11279182; IDA PMID:8125992; IEA; ISO
- Ddx39b (DExD-box helicase 39B): located in, IDA PMID:1618789
- Dgkq (diacylglycerol kinase, theta): located in, IMP (existence overlaps cellular response to nerve growth factor stimulus) PMID:15337525; IEA
- Enc1 (ectodermal-neural cortex 1): located in, IDA PMID:9566959
- Lmnb1 (lamin B1): located in, IDA PMID:12243746; IEA; ISO
- Hes1 (hes family bHLH transcription factor 1): located in, IDA PMID:11035023
- Dnmt3a (DNA methyltransferase 3 alpha): located in, IEA; ISO; ISS PMID:12138111
- Matr3 (matrin 3): located in, IDA PMID:2033075; IEA
- Ppig (peptidylprolyl isomerase G): located in, IDA PMID:9525923; IEA; ISO
- Ruvbl1 (RuvB-like AAA ATPase 1): located in, IDA PMID:10050036
- Krt18 (keratin 18): located in, EXP PMID:16128803; EXP PMID:16998620; IEA
- Lmna (lamin A/C): located in, IDA PMID:12243746; ISS; IEA; ISO
- Mat1a (methionine adenosyltransferase 1A): located in, IDA PMID:19497982
- Yy1 (YY1 transcription factor): located in, IDA PMID:9215534; ISO
- Rnasel (ribonuclease L): located in, IDA PMID:8469023
- Dntt (DNA nucleotidylexotransferase): located in, IDA PMID:3272344
- Smc3 (structural maintenance of chromosomes 3): located in, ISS (existence overlaps interphase); ISO
- Cebpb (CCAAT/enhancer binding protein beta): located in, IDA PMID:12095231; IDA PMID:14661739; IEA; ISO
- Matr3-ps2 (matrin 3, pseudogene 2): located in, IDA PMID:2033075; IEA
- Fos (Fos proto-oncogene, AP-1 transcription factor subunit): located in, IDA PMID:20053986
- Ar (androgen receptor): located in, IDA PMID:6466649
- Vdr (vitamin D receptor): located in, IDA PMID:9744521
- Hnrnpa2b1 (heterogeneous nuclear ribonucleoprotein A2/B1): located in, IDA PMID:23184978
- Nsmf (NMDA receptor synaptonuclear signaling and neuronal migration factor): located in, IDA PMID:18303947; IEA
- Npm1 (nucleophosmin 1): located in, IDA PMID:20387789

Genes annotated directly: located in, IEA (10):
- Da2-19 (uncharacterized LOC302729)
- Krt8 (keratin 8)
- Phactr3 (phosphatase and actin regulator 3)
- Ruvbl2 (RuvB-like AAA ATPase 2)
- Snrnp27 (small nuclear ribonucleoprotein U4/U6.U5 subunit 27)
- Srpk1 (SRSF protein kinase 1)
- Tenm1 (teneurin transmembrane protein 1)
- Tgfb1i1 (transforming growth factor beta 1 induced transcript 1)
- Thoc1 (THO complex subunit 1)
- Vim (vimentin)

Genes annotated directly: located in, ISO (33):
Anp32a, Atn1, Atxn7, Basp1, Bcl11a, Cask, Clic4, Dcaf7, Gfi1, Iffo1, Kat8, Kif4a, Kin, Men1, Morc2, Morc3, Paxip1, Phf5a, Prkcd, Prkcz, Rgs12, Satb1, Sf3b1, Sfpq, Smc1a,
Snw1, Sparc, Srrm1, Stag2, Tep1, Tp53, Uhrf1, Zfp703

Genes annotated directly: located in, IEA; ISO (30):
Ahctf1, Akap8l, Alox5, Arfgef1, Blm, Cad, Cenpf, Chmp1a, Cxxc1, Ercc8, Fign, Gfi1b, Ghrhr, Gmcl1, Hlcs, Hnrnpm, Hnrnpu, Mbd1, Ncor2, Nono, Nufip1, Pias4, Pml, Prpf40a, Rad21,
Runx1t1, Sorbs1, Sptbn4, Stag1, Zfp326

Genes annotated directly: located in, ISS; IEA; ISO (8):
- Atxn3 (ataxin 3)
- Cenpw (centromere protein W)
- Cfl1 (cofilin 1)
- Hat1 (histone acetyltransferase 1)
- Lrif1 (ligand dependent nuclear receptor interacting factor 1)
- Maea (macrophage erythroblast attacher, E3 ubiquitin ligase)
- Ogg1 (8-oxoguanine DNA glycosylase)
- Pspc1 (paraspeckle component 1)

Genes annotated directly: located in, ISS; ISO (4):
Atxn1 Phb2 Pola1 Psma6
